neoplasm
Mus musculus, Mouse Genome Informatics, Mammalian Phenotype annotations of single-gene genotypes

the observable morphological and physiological characteristics of  a benign or malignant tissue growth resulting from uncontrolled cell proliferation in a mammalian organism that are manifested through development and lifespan

Identifier: MP:0002006
Parent terms: is a mammalian phenotype
Child terms with annotated genes: abnormal tumor susceptibility (652); abnormal tumor pathology (173)
Further genes annotated only to more specific terms: 744

Genes whose perturbation gives this phenotype (1):
- Bard1 (BRCA1 associated RING domain 1): Bard1<tm2.1Rjbr>/Bard1<tm2.1Rjbr> PMID:30244837
